Organism: Homo sapiens
Source: SignatureDB (Staudt laboratory)

Genes (71):
ADAMTS1, APOL1, CCL4, CD160, CD300A, CST7, CXCR1, DLG5, DLL1, DMKN, FCGR3B, FCRL6, FEZ1, FSD1, GNGT2, GNLY, GNPTAB, ADGRG1, GZMH, HOPX, IFI16, IGFBP7, IL18RAP, IL2RB, KIR2DL1, KIR2DL2, KIR2DL3, KIR2DL5A, KIR2DS1, KIR2DS4, KIR2DS5, KIR3DL1, KIR3DL2, KIR3DS1, KLRD1, KLRF1, LAIR2, LPCAT1, LYPD2, MAFF, MMP23B, MPPE1, MYOM2, NCAM1, NCR1, NKG7, NMUR1, OSBPL5, PDGFD, PDZD4, PRF1, PRSS23, PTGDR, PTGER4, PTPN12, RGS3, RUNX3, S1PR5, SESN2, SH2D1B, SMAD7, SPON2, SPTB, SYNE1, TBX21, TKTL1, TRAJ17, TTC38, VMO1, XCL2, YPEL1

Set: RESTING BLOOD NK CELL GNF
